PMC5294827 F4
Homo sapiens, Enrichr library PFOCR Pathways 2023

Study: PMC5294827
Set type: genes read from a pathway figure of a published paper
Resource: https://pfocr.wikipathways.org/

Genes (10):
CDC42 ERBB2 ITGB1 MAG MET NGF NGFR PLXNB1 RHOA RND1
